1-Acyl-sn-glycero-3-phosphocholine
Homo sapiens, Enrichr library Metabolomics Workbench Metabolites 2022

Set type: enzymes and proteins linked to a metabolite
Resource: https://www.metabolomicsworkbench.org/

Genes (23):
- PLA2G2D (phospholipase A2 group IID)
- PLA2G5 (phospholipase A2 group V)
- PLA2G1B (phospholipase A2 group IB)
- LYPLA1 (lysophospholipase 1)
- PLA2G2E (phospholipase A2 group IIE)
- PLA2G4A (phospholipase A2 group IVA)
- PLA2G4D (phospholipase A2 group IVD)
- LPCAT4 (lysophosphatidylcholine acyltransferase 4)
- PLA2G10 (phospholipase A2 group X)
- PLA2G4F (phospholipase A2 group IVF)
- PLA2G2A (phospholipase A2 group IIA)
- PLA2G2F (phospholipase A2 group IIF)
- PLA2G6 (phospholipase A2 group VI)
- LCAT (lecithin-cholesterol acyltransferase)
- PLA2G15 (phospholipase A2 group XV)
- PLA2G4B (phospholipase A2 group IVB)
- LPCAT1 (lysophosphatidylcholine acyltransferase 1)
- PLA2G4C (phospholipase A2 group IVC)
- PLB1 (phospholipase B1)
- LPCAT2 (lysophosphatidylcholine acyltransferase 2)
- PLA2G3 (phospholipase A2 group III)
- PLA2G4E (phospholipase A2 group IVE)
- LPCAT3 (lysophosphatidylcholine acyltransferase 3)
